# PMC9538974-JCB 202111137 TableS3.xlsx-AD16 EX527 Up Genes GO BP-Unnamed 107

Organism: Homo sapiens
Source: Enrichr library Rummagene signatures
Set type: gene sets mined from supplementary tables of open-access papers
Resource: https://rummagene.com/

Labelled up (20):
AAK1, AHNAK, ATP6V0A1, CDK5RAP2, GNG2, GSDME, HK1, HTT, LDLR, LIMK1, MALT1, MBD2, MKLN1, MLST8, PLXNA1, SASH1, SNX9, SQLE, STK4, ZSWIM8

Study: PMC9538974
